palmoplantar keratosis
Mus musculus, Alliance of Genome Resources disease annotations

A keratosis characterized by abnormal thickening of the palms and the soles.

Identifier: DOID:3390
Synonyms: Hyperkeratosis Palmaris et Plantaris; Keratosis Palmaris et Plantaris; Palmoplantar Keratoderma; Palmoplantar Keratodermas; palmo-plantar keratodermas; Palmoplantar Keratoses
Parent terms: is a keratosis; is a Genetic Skin Diseases
Child terms with annotated genes: nonepidermolytic palmoplantar keratoderma (12); Bart-Pumphrey syndrome (1); CEDNIK syndrome (1); punctate palmoplantar keratoderma (1); mal de Meleda (1); inflammatory poikiloderma with hair abnormalities and acral keratoses (1); keratosis palmoplantaris striata (5); Vohwinkel syndrome (1); palmoplantar keratoderma-deafness syndrome (1); palmoplantar keratoderma-esophageal carcinoma syndrome (1); Naegeli-Franceschetti-Jadassohn syndrome (1); Schopf-Schulz-Passarge syndrome (1); mutilating palmoplantar keratoderma with periorificial keratotic plaques (3); Papillon-Lefevre disease (1); Diffuse Palmoplantar Keratoderma (4); Alopecia Congenita Keratosis Palmoplantaris (1)
Evidence codes: IEA electronic annotation; TAS traceable author statement

Associated genes (6):
- Gja1 (gap junction protein, alpha 1): implicated via orthology, IEA based on GJA1 (Hsa)
- Jup (junction plakoglobin): implicated via orthology, IEA based on JUP (Hsa)
- Krt9 (keratin 9): implicated via orthology, IEA based on KRT9 (Hsa)
- Slurp1 (secreted Ly6/Plaur domain containing 1): implicated via orthology, IEA based on SLURP1 (Hsa)
- Slurp2 (secreted Ly6/Plaur domain containing 2): implicated, TAS (Slurp2<tm1.1Sgy>) PMID:26967477; TAS (Slurp2<tm1Lex>) PMID:26967477
- Tuft1 (tuftelin 1): implicated, TAS (Tuft1<tm1a(KOMP)Wtsi>) PMID:37716648

Further genes annotated to more specific terms (24):
Kank2, Ltv1, Dsg1b, Krt6a, Gjb2, Perp, Aqp5, Krt1, Mbtps2, Trpv3, Krt6b, Rhbdf2, Gm5478, Dsg1a, Krt16, Wnt10a, Gm5414, Snap29, Dsp, Aagab, Ctsc, Serpinb7, Krt14, Dsg1c
